# determination of pancreatic left/right asymmetry (GO:0035469)

Organism: Homo sapiens
Source: miEAA, GO Annotations indirect mature

microRNAs (64):
hsa-miR-1208, hsa-miR-124-3p, hsa-miR-133a-3p, hsa-miR-133b, hsa-miR-155-5p, hsa-miR-192-5p, hsa-miR-19a-5p, hsa-miR-19b-1-5p, hsa-miR-19b-2-5p, hsa-miR-215-5p, hsa-miR-221-5p, hsa-miR-3117-5p, hsa-miR-3121-5p, hsa-miR-3123, hsa-miR-3124-3p, hsa-miR-3176, hsa-miR-3187-3p, hsa-miR-335-3p, hsa-miR-3663-5p, hsa-miR-3680-3p, hsa-miR-3922-3p, hsa-miR-3925-5p, hsa-miR-3927-3p, hsa-miR-421, hsa-miR-4435,
hsa-miR-4451, hsa-miR-450b-5p, hsa-miR-452-5p, hsa-miR-4640-5p, hsa-miR-4676-3p, hsa-miR-4701-5p, hsa-miR-4709-5p, hsa-miR-4726-5p, hsa-miR-4742-3p, hsa-miR-4755-3p, hsa-miR-4757-5p, hsa-miR-4781-3p, hsa-miR-507, hsa-miR-514a-3p, hsa-miR-514b-3p, hsa-miR-515-5p, hsa-miR-519d-5p, hsa-miR-519e-5p, hsa-miR-548s, hsa-miR-557, hsa-miR-5587-5p, hsa-miR-5695, hsa-miR-588, hsa-miR-6131, hsa-miR-6508-3p,
hsa-miR-6724-5p, hsa-miR-6740-5p, hsa-miR-6744-3p, hsa-miR-6757-3p, hsa-miR-6773-5p, hsa-miR-6831-5p, hsa-miR-6832-5p, hsa-miR-6843-3p, hsa-miR-6848-3p, hsa-miR-6878-3p, hsa-miR-758-3p, hsa-miR-8064, hsa-miR-8073, hsa-miR-892c-3p
